# rheumatoid arthritis disease specific synovial fluid

Organism: Homo sapiens
Source: TISSUES (Jensen lab), knowledge channel; confidence from 1 to 5
Aspect: BrendaTissueOBO

Genes annotated directly (3):
- CTSC (cathepsin C): confidence 4, UniProtKB-RC
- MMP19 (matrix metallopeptidase 19): confidence 4, UniProtKB-RC
- PLA2G2A (phospholipase A2 group IIA): confidence 4, UniProtKB-RC

Identifier: BTO:0004728
Parent terms: part of rheumatoid arthritis disease specific synovial tissue
